# blood coagulation disease

Organism: Homo sapiens
Source: Harmonizome dataset GWASdb SNP-Disease Associations
Set type: disease
Association: gene-disease associations by manual GWAS curation
Measurement: genetic association by data aggregation from genome-wide association and other genetic association studies

Genes (158):
KNG1, F13A1, ABO, STX4, HRG, KAT8, F12, PFN3, F7, MCF2L, BCL7C, STX1B, VKORC1, SETD1A, F11, PROCR, F10, ASPM, F13B, CFHR5, RGS14, ITGAM, ZBTB41, MYH7B, CYP2C9,
TRPC4AP, STXBP5, SLC34A1, NSD1, PYCARD, CFHR4, FUS, FBXL19, CFHR2, BCKDK, GRK6, VWF, GSS, ACSS2, ITGAX, RNF40, CFH, EDEM2, LMAN2, SRCAP, CYP2C18, MMP24, PRR14, LY86-AS1, PIGU,
ITCH, CYP2C19, CRB1, ITGAL, CKAP5, ORM1, LRP4, FGFR4, CYP4F2, STKLD1, UNC5A, SURF4, DBN1, LINC02145, F5, KCNT2, CYP2C8, PRR7, AGBL1, CES1, TSBP1, ARHGEF28, CNBD2, NME7, GCKR,
PHF20, FER1L4, NFS1, UQCC1, ROMO1, CPNE1, RBM12, CSTPP1, CUX2, RALY, SACK1C, HNF4A, AHCY, PROC, ASIP, EIF2S2, EIF6, GGT7, CHMP4B, ERCC3, MAP3K2, GDF5, CYP27C1, PEAR1, NCOA6,
RBM39, ERGIC3, C20orf173, EPB41L1, AAR2, MYO7B, CBFA2T2, SURF2, GPN1, IWS1, ZNF512, DLGAP4, SPATA31H1, C4BPB, GLIS3, DNAAF9, CEP250, TP53INP2, APOA5, LDLRAD4, MME, NDRG3, MTCL2, SLC4A1AP, OR9G1,
BAZ1B, SPAG4, IPCEF1, LDHAL6A, PCGF5, ANKS1B, ZNF583, MDGA2, NEURL1, CASC15, ZPR1, PRKCQ, BUD13, IRAG1, EPB41L4A, MEAF6, NEGR1, ASIC2, PDGFC, STAB2, SGCZ, ANKRD6, MYH15, ATG4C, PCGF3,
CDH2, CD82, KCNQ1, VAV2, DPYD, ESR1, DBH, NRG1

Link: http://jjwanglab.org/gwasdb/gwasdb2/gwasdb2/go_trait/DOID:1247
